# neuroligin family protein binding

Organism: Macaca mulatta
Source: Gene Ontology annotations
Aspect: molecular function
Evidence codes: IBA biological aspect of ancestor; IEA electronic annotation

Binding to a member of the neuroligin protein family, neuronal cell surface proteins that mediate synapse formation.

Genes annotated directly (4):
- NRXN1 (neurexin 1): enables, IBA
- NRXN2 (neurexin 2): enables, IBA
- NRXN3 (neurexin 3): enables, IBA
- SNTG2 (syntrophin gamma 2): enables, IEA

Identifier: GO:0097109
Parent terms: is a signaling receptor binding
